# ZNF597 (zinc finger protein 597)

Organism: Homo sapiens
Source: ChEA3 tissue library, breast
Content: genes co-expressed with the factor in samples of this tissue

Co-expressed genes (300):
CCNT1, ZBTB6, RRN3, PALB2, ZBTB11, OSBPL11, ATMIN, AP1G1, RNF139, CAND1, ZNF12, EAF1, CMTR2, ZNF57, MAPK6, HIPK1, USP38, ARID2, GRHL2, HAPSTR1, TBK1, LNX2, MED13, COIL, KDM5B,
LEMD3, ZDHHC20, NCOA3, SPOPL, CPNE3, NBN, PTBP3, RBM27, ZBTB26, INTS2, SMG8, PPP1R15B, KLHL28, RBAK, TBC1D30, DYRK2, OSGIN2, ZSCAN32, PARN, SNX4, CCDC47, ASB7, KIAA0232, STX17, ZFP1,
RPS6KB1, OTUD6B, MIER3, PLEKHF2, GSPT1, ARPP19, RPE, BAG5, EIF4B, ZMYM2, UBFD1, APPBP2, DHX40, CSDE1, TLK2, NRIP1, TPI1P2, UBE4A, HELZ, SLC38A1, KANSL2, ALG10, TRIM37, CCDC117, GSK3B,
ZNF627, AMZ2, TSPYL1, ZNF525, SPPL2A, CCNT2, TMEM64, NRAS, DCTN5, ZFP62, UBR3, SELENOI, IST1, ERI2, ZBTB1, USP3, HECTD1, TET2, MREG, TYW2, SRP54, KIF21A, ANKRD18EP, ZNF845, TMEM184C,
ZNF572, HEATR6, USP7, PRELID3B, GNA13, SP3, USP32, MAP4K3, THUMPD3, DCPH1, EIF2AK3, OXR1, SCAF8, CLTC, WDR5B, MBD4, CIPC, SCYL2, SPTY2D1, CDH1, C3orf38, RMP64, ATAD2B, TDG, DDX6,
GPHRB, COG3, TOP2B, GSKIP, FEM1B, LARP4, GYG1, KDM6A, HOOK1, RMND1, SENP1, PEX13, BRIP1, TUBD1, ZFP90, TADA1, GABPB1, CDYL2, ZNF484, INPP4B, USPL1, PIK3R4, SOCS4, AAGAB, PPM1D,
CNOT11, RP11-56B16.2, SLC25A24, HNRNPLL, PPP1R3D, ZNF217, SRSF1, ZNF510, AP4E1, PDPK1, ATXN7, ZNF148, PCF11, BCLAF1, ZNF443, AMZ2P1, IDE, PPM1H, MAP3K2, FASTKD2, PSMD6, ZNF823, STX6, DIP2B, ZMYND11,
AFTPH, ZNF267, PPP6R3, STYX, PRKAR1A, ZNF24, SP1, DDX20, RBM12, ESRP1, TRPM7, PHLPP2, CDC40, STRBP, ZNF654, RAB22A, PPP2R5C, ZNF181, ZBTB2, BRI3BP, B3GALNT1, RANBP2, TMCC1, H3C6, ZNF75D,
EPB41L5, LRRC58, CPSF6, ANKRD46, SLC9A2, ZNF184, ZBTB41, ZDHHC23, SKIC8, PPAT, PRMT6, KICS2, SMARCD2, ZNF263, XPOT, ZNF410, USP15, ELK4, TOPBP1, NOL11, ZC3H7A, BCAS2, PDS5A, MATR3, SYTL5,
RALGAPA1, ZNF275, RBM12B, ASTE1, ATR, RP3-382I10.7, YTHDF1, SUDS3, GFRA1, ZBTB24, TXNP6, ZNF761, ZNF140, FAAH2, XPO4, ATXN7L3B, PARD6B, SQLE, ZNF138, ZBTB33, TASP1, ZSWIM5, NIPAL2, BAGE2, SEMA3C,
ZNF680, FAM120AOS, SUCO, LRRC37A16P, USP10, DCUN1D1, NMD3, NAA50, RRM2B, PDIK1L, N4BP2, ZKSCAN2, SKA2, CDS1, LRIF1, ZNF664, ZNF174, RP11-478C6.6, SIKE1, RPS15A, FBXO21, FHIP2A, ZNF14, MTCYBP3, CRNKL1,
CSRNP2, ZNF252P, SLC35F5, VCPKMT, TWF1, GPBP1, CUL3, UQCRBP1, SGPL1, ZNF564, SACK1B, SYAP1, PPP4R2, AZIN1, DGKE, HMGN1, NCBP1, ATP6V1A, RNGTT, COPB2, ZHX1, RPL30, ZNF398, FAM91A1, PIGA
